Ebf2
Mus musculus, miEAA, TransmiR Transcription factors precursor

microRNAs (497):
mmu-mir-3103, mmu-mir-2861, mmu-mir-687, mmu-mir-139, mmu-mir-2137, mmu-mir-467a-2, mmu-mir-6400, mmu-mir-3061, mmu-mir-6345, mmu-mir-3547, mmu-mir-297c, mmu-mir-466b-1, mmu-mir-214, mmu-mir-6935, mmu-mir-1970c, mmu-mir-5118, mmu-mir-466e, mmu-mir-669a-7, mmu-mir-7655, mmu-mir-6352, mmu-mir-126a, mmu-mir-7670, mmu-mir-7069, mmu-mir-8103, mmu-mir-7660,
mmu-mir-376a, mmu-mir-6996, mmu-mir-1895, mmu-mir-466c-2, mmu-mir-378c, mmu-mir-96, mmu-mir-467c, mmu-mir-467b, mmu-mir-191, mmu-mir-6981, mmu-mir-6914, mmu-mir-6989, mmu-mir-5104, mmu-mir-8120, mmu-mir-1271, mmu-mir-497b, mmu-mir-182, mmu-mir-6911, mmu-mir-5709, mmu-mir-935, mmu-mir-669m-1, mmu-mir-1901, mmu-mir-681, mmu-mir-200a, mmu-mir-466d,
mmu-mir-7233, mmu-mir-466p, mmu-mir-6356, mmu-mir-7235, mmu-mir-5106, mmu-mir-124-2, mmu-mir-5125, mmu-mir-6977, mmu-mir-3074-2, mmu-mir-707, mmu-mir-6540, mmu-mir-7017, mmu-mir-5620, mmu-mir-7043, mmu-mir-7034, mmu-mir-1249, mmu-mir-3079, mmu-mir-107, mmu-mir-1904, mmu-mir-669p-2, mmu-mir-12200, mmu-mir-1930, mmu-mir-12201, mmu-mir-6909, mmu-mir-7092,
mmu-mir-3098, mmu-mir-7676-2, mmu-mir-7020, mmu-mir-466h, mmu-mir-6973b, mmu-mir-378a, mmu-mir-466b-5, mmu-mir-449c, mmu-mir-6927, mmu-mir-7054, mmu-mir-449b, mmu-mir-8093, mmu-mir-7053, mmu-mir-6929, mmu-mir-1946b, mmu-mir-219a-2, mmu-mir-7212, mmu-mir-212, mmu-mir-496b, mmu-mir-669m-2, mmu-mir-5623, mmu-mir-669a-5, mmu-mir-6923, mmu-mir-5618, mmu-mir-3971,
mmu-mir-6947, mmu-mir-148b, mmu-mir-124b, mmu-mir-7003, mmu-mir-7117, mmu-mir-1943, mmu-mir-6351, mmu-mir-7023, mmu-mir-429, mmu-mir-124-1, mmu-mir-762, mmu-mir-6374, mmu-mir-669a-4, mmu-mir-9718, mmu-mir-6970, mmu-mir-7659, mmu-mir-330, mmu-mir-1224, mmu-mir-708, mmu-mir-199a-2, mmu-mir-21a, mmu-mir-1942, mmu-mir-30e, mmu-mir-8114, mmu-mir-8100,
mmu-mir-125b-2, mmu-mir-29a, mmu-mir-1933, mmu-mir-455, mmu-mir-203, mmu-mir-3473d, mmu-mir-7650, mmu-mir-466c-3, mmu-mir-93, mmu-mir-6371, mmu-mir-12203, mmu-mir-218-2, mmu-mir-7089, mmu-mir-5627, mmu-mir-701, mmu-mir-3084-1, mmu-mir-8108, mmu-mir-6936, mmu-mir-16-1, mmu-mir-6931, mmu-mir-692-2, mmu-mir-98, mmu-mir-669p-1, mmu-mir-6386, mmu-mir-99b,
mmu-mir-669a-8, mmu-mir-7074, mmu-mir-667, mmu-mir-7055, mmu-mir-6917, mmu-mir-7005, mmu-mir-1191b, mmu-mir-7038, mmu-mir-5110, mmu-mir-7009, mmu-mir-466b-3, mmu-mir-3108, mmu-mir-669c, mmu-mir-6986, mmu-mir-1843a, mmu-mir-301b, mmu-mir-7227, mmu-mir-1936, mmu-mir-677, mmu-mir-6962, mmu-mir-467a-8, mmu-mir-8102, mmu-mir-1843b, mmu-mir-6913, mmu-mir-6481,
mmu-mir-8097, mmu-mir-467e, mmu-mir-101a, mmu-mir-7220, mmu-mir-6982, mmu-mir-691, mmu-mir-26b, mmu-mir-12197, mmu-mir-6942, mmu-mir-152, mmu-mir-546, mmu-mir-761, mmu-mir-669d-2, mmu-mir-719, mmu-mir-6943, mmu-mir-6999, mmu-mir-1b, mmu-mir-6924, mmu-mir-6979, mmu-mir-5122, mmu-mir-6955, mmu-mir-6369, mmu-mir-760, mmu-mir-149, mmu-mir-5130,
mmu-mir-3075, mmu-mir-12181, mmu-mir-466b-8, mmu-mir-6900, mmu-mir-6916, mmu-mir-3063, mmu-mir-183, mmu-mir-22, mmu-mir-654, mmu-mir-466o, mmu-mir-6910, mmu-mir-206, mmu-mir-204, mmu-mir-669a-9, mmu-mir-137, mmu-mir-300, mmu-mir-7022, mmu-mir-5123, mmu-mir-1967, mmu-mir-669a-3, mmu-mir-26a-2, mmu-mir-3473g, mmu-mir-3473e, mmu-mir-6366, mmu-mir-7082,
mmu-mir-16-2, mmu-mir-7225, mmu-mir-103-1, mmu-mir-1929, mmu-mir-5046, mmu-mir-6952, mmu-mir-688, mmu-mir-489, mmu-mir-132, mmu-mir-7000, mmu-mir-1192, mmu-mir-7214, mmu-mir-710, mmu-mir-6902, mmu-mir-1927, mmu-mir-12193, mmu-mir-694, mmu-mir-669h, mmu-mir-467a-4, mmu-mir-8116, mmu-mir-297a-2, mmu-mir-3092, mmu-mir-466g, mmu-mir-12186, mmu-mir-7084,
mmu-mir-15a, mmu-mir-7219, mmu-mir-7687, mmu-mir-185, mmu-mir-466f-2, mmu-mir-6980, mmu-mir-669k, mmu-mir-7011, mmu-mir-194-1, mmu-mir-3112, mmu-mir-669g, mmu-mir-106b, mmu-mir-6994, mmu-mir-1981, mmu-mir-7240, mmu-mir-6990, mmu-mir-320, mmu-mir-669e, mmu-mir-6954, mmu-mir-193a, mmu-mir-32, mmu-mir-122, mmu-mir-713, mmu-mir-653, mmu-mir-28c,
mmu-mir-3077, mmu-mir-669a-1, mmu-mir-6956, mmu-mir-6401, mmu-mir-345, mmu-let-7f-2, mmu-mir-190a, mmu-mir-3084-2, mmu-mir-7019, mmu-mir-669a-6, mmu-mir-467a-6, mmu-mir-466b-6, mmu-mir-6394, mmu-mir-467a-10, mmu-mir-6412, mmu-mir-12188, mmu-mir-466q, mmu-mir-3569, mmu-mir-101b, mmu-mir-3102, mmu-mir-101c, mmu-mir-218-1, mmu-mir-28a, mmu-mir-25, mmu-mir-6408,
mmu-mir-3069, mmu-mir-7044, mmu-mir-29b-1, mmu-mir-5621, mmu-mir-706, mmu-mir-6964, mmu-mir-7656, mmu-mir-7036a, mmu-mir-5134, mmu-mir-467a-3, mmu-mir-3067, mmu-mir-7032, mmu-mir-6971, mmu-mir-5710, mmu-mir-7115, mmu-mir-9-2, mmu-mir-7051, mmu-mir-6993, mmu-mir-6998, mmu-mir-130b, mmu-mir-145a, mmu-mir-301a, mmu-mir-669a-12, mmu-let-7c-2, mmu-mir-467a-5,
mmu-mir-3154, mmu-mir-6898, mmu-mir-6967-2, mmu-mir-12202, mmu-mir-6418, mmu-mir-5129, mmu-mir-5113, mmu-mir-5121, mmu-mir-466f-4, mmu-mir-12191, mmu-mir-1905, mmu-mir-467d, mmu-mir-3109, mmu-mir-12192, mmu-mir-425, mmu-mir-669o, mmu-mir-29c, mmu-mir-6358, mmu-mir-6919, mmu-mir-3113, mmu-mir-1291, mmu-mir-5112, mmu-mir-30c-1, mmu-mir-297a-3, mmu-mir-199b,
mmu-mir-669i, mmu-mir-6922, mmu-mir-669a-2, mmu-mir-7045, mmu-mir-7118, mmu-mir-3074-1, mmu-mir-669a-11, mmu-mir-8107, mmu-mir-466b-4, mmu-mir-486a, mmu-mir-5098, mmu-mir-6991, mmu-mir-488, mmu-mir-3078, mmu-mir-2139, mmu-mir-466c-1, mmu-mir-103-2, mmu-mir-3960, mmu-mir-297b, mmu-mir-215, mmu-mir-12185, mmu-mir-342, mmu-mir-3962, mmu-mir-6941, mmu-mir-467a-7,
mmu-mir-6995, mmu-mir-128-1, mmu-mir-376c, mmu-mir-7061, mmu-mir-130c, mmu-mir-3064, mmu-mir-338, mmu-mir-6928, mmu-mir-5104b, mmu-mir-6967-1, mmu-mir-6546, mmu-mir-146b, mmu-mir-467a-9, mmu-mir-466a, mmu-let-7a-2, mmu-mir-7675, mmu-mir-7647, mmu-mir-376b, mmu-mir-7085, mmu-mir-7116, mmu-mir-6539, mmu-mir-467a-1, mmu-mir-7119, mmu-mir-200b, mmu-mir-297a-4,
mmu-mir-3059, mmu-mir-6353, mmu-mir-1934, mmu-mir-5625, mmu-mir-7012, mmu-mir-8112, mmu-mir-9768, mmu-mir-3076, mmu-mir-1199, mmu-mir-669a-10, mmu-mir-6912, mmu-mir-702, mmu-mir-466n, mmu-mir-7077, mmu-mir-1902, mmu-mir-6921, mmu-mir-466m, mmu-mir-211, mmu-mir-721, mmu-mir-186, mmu-mir-6537, mmu-mir-7004, mmu-mir-669j, mmu-mir-199a-1, mmu-mir-466b-2,
mmu-mir-669d, mmu-mir-6951, mmu-mir-6896, mmu-mir-879, mmu-mir-153, mmu-mir-7237, mmu-mir-7062, mmu-mir-7006, mmu-mir-7059, mmu-mir-6978, mmu-mir-7001, mmu-mir-6950, mmu-mir-669f, mmu-mir-1668, mmu-mir-339, mmu-mir-678, mmu-mir-210, mmu-mir-5616, mmu-mir-29b-2, mmu-mir-7028, mmu-mir-6236, mmu-mir-7a-1, mmu-let-7g, mmu-mir-711, mmu-mir-7052,
mmu-mir-466l, mmu-mir-7018, mmu-mir-7680, mmu-mir-7033, mmu-let-7b, mmu-mir-669b, mmu-mir-466f-1, mmu-mir-8106, mmu-mir-7093, mmu-mir-207, mmu-mir-7078, mmu-mir-7653, mmu-mir-1958, mmu-let-7e, mmu-mir-744, mmu-mir-7016, mmu-mir-486b, mmu-mir-6953, mmu-mir-449a, mmu-mir-6940, mmu-mir-7048, mmu-mir-15b, mmu-mir-12195, mmu-mir-7689, mmu-mir-8111,
mmu-mir-3080, mmu-mir-5101, mmu-mir-8113, mmu-mir-1964, mmu-mir-466b-7, mmu-mir-6934, mmu-mir-466f-3, mmu-mir-3058, mmu-mir-6926, mmu-mir-7039, mmu-mir-6961, mmu-mir-193b, mmu-mir-7682, mmu-mir-7236, mmu-mir-7243, mmu-mir-6715, mmu-mir-6965, mmu-mir-340, mmu-mir-669l, mmu-mir-125a, mmu-mir-3966, mmu-mir-6957
